# MAPK11

Organism: Homo sapiens
Source: Harmonizome dataset Pathway Commons Protein-Protein Interactions
Set type: interacting protein
Association: protein-protein associations from low-throughput or high-throughput protein-protein interaction data
Measurement: association by data aggregation

mitogen-activated protein kinase 11. This gene encodes a member of a family of protein kinases that are involved in the integration of biochemical signals for a wide variety of cellular processes, including cell proliferation, differentiation, transcriptional regulation, and development. The encoded protein can be activated by proinflammatory cytokines and environmental stresses through phosphorylation by mitogen activated protein kinase kinases (MKKs). Alternative splicing results in multiple transcript variants. [provided by RefSeq, Mar 2014] (NCBI Entrez Gene Database, 5600)

Genes (181):
PHC3 H2BC26 H2BC12 STAT3 CBX6 ATF2 ESR1 NCK2 CDC25B H2AC6 MKNK2 TH RALA ETV1 VEGFA MKNK1 TP53 TSC2 LSP1 SCMH1 DSCAM H2BC14 H2BC9 MEF2C GNG2
EGFR FOS SRC HDAC3 KHSRP H2AC4 C9orf78 MAP3K1 JUN H2BC12L CD40LG TRAF6 MEF2D ARHGAP12 EIF4E DDIT3 MAPKAPK3 HTRA2 IFNG YWHAZ BMI1 MYB LYN ELK4 CREB1
BLK MYC USF1 MAPK14 FGR MAP2K4 H2BC15 ZNHIT1 PPARGC1A HCK GYS1 H2BC5 NR3C1 GDI1 PHC2 H2BC1 H2BC3 RALB TP73 POLR3D E2F1 SOCS3 HSPB1 SP1 MAPKAPK5
MAX RELA CBX4 MAP3K7CL IFNGR1 CBX8 RAC1 CCDC8 H2AZ1 HNF4A CPNE6 KDR MAP3K12 PAK1 H3C15 JAK3 OBSL1 RING1 CCM2 H2AC7 TCF3 MAP2K6 CBX2 CUL7 TP63
EEF2K MAP3K7 IL2RG H2AC20 CEBPB PAK2 TRAF2 H4C6 IFNGR2 APP CDC42 ELK1 MTREX DUSP10 YES1 SH2D1A VARS1 BCL2 JAK2 SYK CD40 ESR2 GNB1 PAK3 CHRNA7
MEF2B H2AC19 STAT1 H2BC17 DUSP8 MAP3K3 PHC1 IL2 MAPT H2BC7 JAK1 H2BC11 TAB2 MBP SRF H2BC13 H2AB1 H3C2 EWSR1 BAG3 KRT1 RNF2 NOXA1 RPS6KA5 H2AX
RPTOR FYN MITF H2AC14 PML PLA2G4A KRT8 PRKCE SLC9A1 CCND1 TAB1 ATF6 NFKBIA MEF2A SHC1 H3-3A KRT19 LCK DUSP9 IL2RB NFKB1 NCK1 RPS6KA4 PKN1 MAP2K3
H2BC21 DUSP16 MAPKAPK2 ARRB2 IL2RA CCND3

Link: http://www.ncbi.nlm.nih.gov/gene/5600
